GO term: tRNA acetylation
Species: Aspergillus nidulans FGSC A4
Database: Gene Ontology annotations
Description: The modification of tRNA structure by addition of an acetyl group to tRNA. An acetyl group is CH3CO-, derived from acetic [ethanoic] acid.
Identifier: GO:0051391
Parent terms: is a tRNA modification; is a RNA acetylation
Aspect: biological process
Evidence codes: IBA biological aspect of ancestor; IEA electronic annotation

Genes annotated directly (1):
- ANIA_00247 (ribosome biosynthesis protein KRE33): involved in, IBA; IEA
